Organism: Aspergillus nidulans FGSC A4
Source: Gene Ontology annotations
Aspect: molecular function
Evidence codes: IBA biological aspect of ancestor; IEA electronic annotation; ISS sequence or structural similarity

Genes annotated directly (4):
- ANIA_03249 (uncharacterized protein): enables, IBA
- ANIA_05850: enables, IBA
- ANIA_08896 (SDR family oxidoreductase): enables, IBA
- tsc10: enables, IBA; IEA; ISS

GO term: 3-dehydrosphinganine reductase activity
Catalysis of the reaction: NADP+ + sphinganine = 3-dehydrosphinganine + H+ + NADPH.
Identifier: GO:0047560
Parent terms: is a oxidoreductase activity, acting on the CH-OH group of donors, NAD or NADP as acceptor
